PLPP7 (Homo sapiens): relations recorded in MSigDB transcription factor motif sets

PLPP7 has its expression controlled by CDX2; MEF2A; MYOD1; NHLH1; POU2F1; REPIN1; SMAD3; STAT1; TCF3; TFAP4.